calcium-dependent protein kinase activity
Homo sapiens, Harmonizome dataset GO Molecular Function Annotations

Catalysis of the reaction: a protein + ATP = a phosphoprotein + ADP. This reaction requires the presence of calcium. (Gene Ontology, GO_0010857)

Link: http://amigo.geneontology.org/amigo/term/GO:0010857
Set type: molecular function
Association: gene-molecular function associations from curated gene annotations
Measurement: association by literature curation

Genes (11):
MKNK2 MAPKAPK2 MKNK1 PRKCA CCL3 PINK1 MAPKAPK5 CAMK4 DCX PRKCG MAPKAPK3
